GO term: positive regulation of natural killer cell mediated cytotoxicity directed against tumor cell target
Species: Canis lupus familiaris
Database: Gene Ontology annotations
Description: Any process that activates or increases the frequency, rate, or extent of natural killer cell mediated cytotoxicity directed against tumor cell target.
Identifier: GO:0002860
Synonyms: up regulation of natural killer cell mediated cytotoxicity directed against tumor cell target; up-regulation of natural killer cell mediated cytotoxicity directed against tumor cell target; upregulation of natural killer cell mediated cytotoxicity directed against tumor cell target
Parent terms: is a positive regulation of natural killer cell mediated immune response to tumor cell; is a regulation of natural killer cell mediated cytotoxicity directed against tumor cell target; is a positive regulation of natural killer cell mediated cytotoxicity
Regulates: positively regulates natural killer cell mediated cytotoxicity directed against tumor cell target
Aspect: biological process
Evidence codes: IBA biological aspect of ancestor; IEA electronic annotation

Genes annotated directly (1):
- CRTAM (cytotoxic and regulatory T cell molecule): involved in, IBA; IEA

Genes annotated directly: involved in, IEA (4):
IL12A IL12B NECTIN2 PVR
